microRNA set: RAF/MAP kinase cascade
Species: Homo sapiens
Database: miEAA, miRPathDB Reactome mature

microRNAs (22):
- hsa-miR-126-3p
- hsa-miR-200c-3p
- hsa-miR-483-3p
- hsa-miR-139-5p
- hsa-miR-218-1-3p
- hsa-miR-7973
- hsa-miR-7109-3p
- hsa-miR-140-5p
- hsa-miR-29b-3p
- hsa-miR-3977
- hsa-miR-125b-5p
- hsa-miR-200a-3p
- hsa-miR-145-5p
- hsa-miR-585-3p
- hsa-miR-186-5p
- hsa-miR-1268b
- hsa-miR-135a-5p
- hsa-miR-331-3p
- hsa-miR-3654
- hsa-miR-143-3p
- hsa-miR-433-3p
- hsa-miR-1268a
